Organism: Mus musculus
Source: Alliance of Genome Resources disease annotations
Evidence codes: IEA electronic annotation; TAS traceable author statement

Associated genes (15):
- Optn (optineurin): implicated via orthology, IEA based on OPTN (Hsa)
- Pon1 (paraoxonase 1): implicated via orthology, IEA based on PON1 (Hsa)
- Tnf (tumor necrosis factor): implicated via orthology, IEA based on TNF (Hsa)
- Gmds (GDP-mannose 4, 6-dehydratase): implicated via orthology, IEA based on GMDS (Hsa)
- Cdkn2b (cyclin dependent kinase inhibitor 2B): implicated via orthology, IEA based on CDKN2B (Hsa)
- Apoc3 (apolipoprotein C-III): marker via orthology, IEA based on APOC3 (Hsa)
- Mthfr (methylenetetrahydrofolate reductase): implicated via orthology, IEA based on MTHFR (Hsa)
- Myoc (myocilin): implicated, TAS (Tg(Myoc*Y423H)#Sit) PMID:17108164 | implicated via orthology, IEA based on MYOC (Hsa)
- Adrb2 (adrenergic receptor, beta 2): implicated via orthology, IEA based on ADRB2 (Hsa)
- Tap1 (transporter 1, ATP-binding cassette, sub-family B (MDR/TAP)): implicated via orthology, IEA based on TAP1 (Hsa)
- Il10 (interleukin 10): marker via orthology, IEA based on IL10 (Hsa)
- Afap1 (actin filament associated protein 1): implicated via orthology, IEA based on AFAP1 (Hsa)
- Apoe (apolipoprotein E): implicated via orthology, IEA based on APOE (Hsa)
- Il2 (interleukin 2): marker via orthology, IEA based on IL2 (Hsa)
- Meis2 (Meis homeobox 2): implicated via orthology, IEA based on MEIS2 (Hsa)

Further genes annotated to more specific terms (49):
- Acvr1 (activin A receptor, type 1)
- Adipoq (adiponectin, C1Q and collagen domain containing)
- Adrb1 (adrenergic receptor, beta 1)
- Asb10 (ankyrin repeat and SOCS box-containing 10)
- Bdnf (brain derived neurotrophic factor)
- Cav1 (caveolin 1, caveolae protein)
- Cav2 (caveolin 2)
- Cdkn1a (cyclin dependent kinase inhibitor 1A)
- Col18a1 (collagen, type XVIII, alpha 1)
- Col6a3 (collagen, type VI, alpha 3)
- Crp (C-reactive protein, pentraxin-related)
- Cyp1b1 (cytochrome P450, family 1, subfamily b, polypeptide 1)
- Edn1 (endothelin 1)
- Efemp1 (epidermal growth factor-containing fibulin-like extracellular matrix protein 1)
- Eln (elastin)
- Esr2 (estrogen receptor 2 (beta))
- Foxc1 (forkhead box C1)
- Glul (glutamate-ammonia ligase)
- Gpnmb (glycoprotein (transmembrane) nmb)
- Gstm1 (glutathione S-transferase, mu 1)
- Gstm2 (glutathione S-transferase, mu 2)
- Gstm3 (glutathione S-transferase, mu 3)
- Gstm6 (glutathione S-transferase, mu 6)
- Gstt1 (glutathione S-transferase, theta 1)
- Gucy1a1 (guanylate cyclase 1, soluble, alpha 1)
- Hspd1 (heat shock protein 1 (chaperonin))
- Lamb2 (laminin, beta 2)
- Loxl1 (lysyl oxidase-like 1)
- Lrp2 (low density lipoprotein receptor-related protein 2)
- Mbl2 (mannose-binding lectin (protein C) 2)
- Mmp1a (matrix metallopeptidase 1a (interstitial collagenase))
- Mmp1b (matrix metallopeptidase 1b (interstitial collagenase))
- Mmp9 (matrix metallopeptidase 9)
- Nos3 (nitric oxide synthase 3, endothelial cell)
- Ntf5 (neurotrophin 5)
- Ntm (neurotrimin)
- Ogg1 (8-oxoguanine DNA-glycosylase 1)
- Opa1 (OPA1, mitochondrial dynamin like GTPase)
- Pax6 (paired box 6)
- Slc1a1 (solute carrier family 1 (neuronal/epithelial high affinity glutamate transporter, system Xag), member 1)
- Slc1a3 (solute carrier family 1 (glial high affinity glutamate transporter), member 3)
- Sod1 (superoxide dismutase 1, soluble)
- Sod2 (superoxide dismutase 2, mitochondrial)
- Tbk1 (TANK-binding kinase 1)
- Thbs1 (thrombospondin 1)
- Tlr4 (toll-like receptor 4)
- Trp53 (transformation related protein 53)
- Tyr (tyrosinase)
- Wdr36 (WD repeat domain 36)

Disease: open-angle glaucoma
A glaucoma characterized by optic nerve damage resulting in progressive loss of visual field and increased pressure in the eye due to trabecular blockage.
Identifier: DOID:1067
Synonyms: compensated glaucoma; compensative glaucoma; glaucoma simplex; Open Angle Glaucomas; simple glaucoma; wide-angle glaucoma
Parent terms: is a glaucoma
Child terms with annotated genes: pigment dispersion syndrome (2); primary open angle glaucoma (43); hydrophthalmos (4); low tension glaucoma (17)
